Organism: Homo sapiens
Source: Harmonizome dataset DGIdb Drug Targets 2026
Set type: drug
Association: protein-drug associations by data aggregation and curation
Measurement: association by data aggregation

Genes (17):
- TUBB8B (tubulin beta 8B)
- TUBA3D (tubulin alpha 3d)
- TUBB2B (tubulin beta 2B class IIb)
- TUBB4A (tubulin beta 4A class IVa)
- TUBB8 (tubulin beta 8 class VIII)
- TUBB6 (tubulin beta 6 class V)
- TUBB3 (tubulin beta 3 class III)
- TUBB4B (tubulin beta 4B class IVb)
- TUBB2A (tubulin beta 2A class IIa)
- TUBB1 (tubulin beta 1 class VI)
- TUBB (tubulin beta class I)
- TUBA3C (tubulin alpha 3c)
- TUBA3E (tubulin alpha 3e)
- TUBA1B (tubulin alpha 1b)
- TUBA4A (tubulin alpha 4a)
- TUBA1C (tubulin alpha 1c)
- TUBA1A (tubulin alpha 1a)

Gene set: ABT-751
Link: https://dgidb.org/results?searchType=drug&searchTerms=ABT-751
